Organism: Homo sapiens
Source: Alliance of Genome Resources disease annotations
Evidence codes: IEP expression pattern

Associated genes (3):
- IL1B (interleukin 1 beta): marker, IEP PMID:9927362
- IL5 (interleukin 5): marker, IEP PMID:10934091
- MPO (myeloperoxidase): marker, IEP PMID:10731862

Disease: status asthmaticus
An acute asthma that is characterized by an acute episode with a progressive severity that is poorly responsive to standard therapeutic measures, regardless of disease severity or phenotypic variant.
Identifier: DOID:9362
Synonyms: Asthmatic Crises; Asthmatic Crisis; Asthmatic Shock; Asthmatic Shocks; asthma with status asthmaticus; severe asthma attack
Parent terms: is a acute asthma
